ZNF443 (zinc finger protein 443)
Homo sapiens, ChEA3 tissue library, upper GI

Content: genes co-expressed with the factor in samples of this tissue

Co-expressed genes (300):
BAD, SLC25A11, SELENOI, MORC1, NPM1P24, GOLGA2P9, SLC10A1, MIR1915HG, IGSF22, PNLIPRP2, ZNF662, AKAP11, KCNF1, PTPRN2, TMEM214, USP16, FOXO1, AC007229.3, CDPF1, SMKR1, POLR3GL, C6orf163, COA4, THOC2, RPS16P8,
LL0XNC01-116E7.1, NMT2, SLC39A11, XXBAC-B444P24.10, RP11-172F4.2, TSSK3, TMEM187, KLHDC2, AP000350.6, NNAT, TIMM8A, ZKSCAN2, CHIC2, CTC-550B14.1, RP11-401N16.2, RP11-574F21.3, RPL13AP2, FRMD5, SSH3, FNDC9, MTCYBP28, RP11-465N4.2, TUBA5P, SRM, YME1L1,
LIN54, TRAPPC3, PADI4, NR4A3, FAM53B, HRH3, ARF6, RASSF8, NKAPP1, SRRM4, TMEM179, FAM193B, RPL23AP74, PLK4, ZNF286B, COX6CP3, RP11-444J21.2, RPL12P28, AC009303.3, AC073464.4, PCDHA11, RP11-421N8.1, HMGB1P26, SRR, AC083875.2,
GCLC, RP11-490K7.4, TVP23CP1, AC026369.1, CASQ1, ECEL1P2, CATSPERD, KRT18P27, TNFRSF19, SNUPN, KNOP1P5, DNAJC25, PTPN20, CCDC159, KIF5C, ZNF12, CTC-448F2.6, ZNF792, PDE4A, RP11-426L16.10, RP11-63P12.2, BRD9, HCN2, LTA4H, PSMD7,
RP11-52B19.10, EMC2, NEUROD4, TMEM86A, FBXL8, KRT18P10, STAC2, RP11-504P24.5, LLPAC-136A2.1, MTND2P11, RP11-395M19.1, SERPINA12, NABP2, RPL23AP7, NAA40, LRRFIP2, RPL7AP30, TXNDC16, DHRS1, CTB-79E8.3, DDX25, CTC-287O8.1, RELL2, IQCE, ZNF418,
NUDT2, STAU2, NDUFB1P2, SOX4, CMC4, PSME3IP1, KIAA2013, CIP2A, ANKRD46, MTLN, RP11-452D2.2, CEP19, PSPN, HMGB1P41, ASNSD1, ZNF91, RALYL, RP11-290L1.4, STX16-NPEPL1, SSPOP, ARHGAP42, BCRP2, METTL4, TMEM25, RP11-100N21.1,
PLXNB3, PPP1R35, LZTS2, PRKAB2, VAMP1, SKA2, FANCD2, ZNF396, NIM1K, FAM76B, DNALI1, BNIPL, CNNM1, RPL7P32, BCAR1, NDUFA3, CERK, PPIAP29, RP11-44D5.1, GS1-124K5.12, IGF2BP1, DCLK2, SYT17, HDX, ERC2,
RP4-682C21.2, FAM111A, SEPSECS, ZNF232, MBLAC2, TERB1, RP11-624J6.2, HS3ST6, DNM3, METTL3, RP3-423B22.5, AC012354.8, AL590235.1, RPL5P28, GRSF1, VDAC2, ALK, OTUD4P1, GALNS, MOAP1, THOC5, H4C13, RP11-416L21.2, PALM2AKAP2, TEX21P,
ERMARD, CCDC28A, GINS4, RABGEF1, CTD-2021A8.2, CTC-539A10.7, ARHGAP11B, C2orf92, TANGO2, GABPA, SRGAP2D, CABLES1, SCRT1, TMED8, PCDHA7, CLCN4, AC090602.2, CTD-2086L14.1, TBCK, MRPL17, CDYL, ATP5PF, VCPKMT, RP11-727F15.14, MED12,
NCF1B, MTCYBP14, AC104634.3, PDE1A, RP11-353H3.1, EPHB2, RHBDL3, C11orf68, UBL7, ACCS, BMP4, RP11-347C12.3, FGD3, HIC1, GPR162, C19orf25, SDAD1P1, IMPACT, NCBP2AS2, RAB3GAP1, FAM106A, RWDD3, NBPF26, EBF3, CMBL,
MCHR2, RPP40, PTAR1, FRG2C, AC073465.3, CCDC149, NLRP3, KCNB2, IFI35, GPR87, WASHC3, ALKAL2, BTBD10P2, F12, REV3L, B3GALT1, DCAKD, METTL21A, COPS9, CAVIN4, RP11-762I7.5, SAFB, RP11-235D19.2, STXBP1, ADAMDEC1,
ADAM11, FRMD4A, GNA14, AC016739.2, IFT46, XYLB, METTL6, FOXRED1, NUDCD1, CCDC186, DCST2, HYAL4, VIRMA, ZNF738, MCCC1, RIC1, TNFRSF25, USP7, OTUD7B, HOXB1, INO80C, RP11-777J24.1, RPL5P18, ARGFXP1, PGLYRP4
